Kinase: CSNK2A1 (casein kinase 2 alpha 1)
Species: Homo sapiens
Database: KEA3, mentha library
Content: binding partners from mentha

Interacting proteins (469):
ABCC1 ACE ACIN1 AIP AKAP17A AKAP8 AKT1 ALKBH5 ANP32B APC APOE APP ARL6IP4 ARMCX3 ARRB1 ARRB2 ATF1 ATF2 ATP2B1 ATP5F1A AURKA AURKAIP1 AUTS2 BCLAF1 BEND7
BHLHE40 BHLHE41 BIRC6 BMS1 BRCA1 BRD2 BRF1 BRWD3 C1orf35 CALU CANX CARD9 CAV2 CBX2 CBX4 CBX7 CBX8 CCDC116 CCDC6 CCNL1 CCNL2 CCT5 CD2BP2 CD5 CDC25B
CDC34 CDK1 CDK11A CDK16 CDK9 CEP170 CEP57 CEP76 CFAP97 CHD3 CHD4 CHEK1 CHEK2 CHUK CIRBP CLASP2 CLNS1A CNOT12 COPS2 COPS3 COPS4 COPS5 COPS7A CPSF6 CPSF7
CREB3L3 CREBBP CSN1S1 CSN2 CSNK2A1 CSNK2A2 CSNK2B CTDP1 CTNNA1 CTR9 DAXX DCAF7 DDIT3 DDX17 DDX21 DDX24 DDX3X DDX41 DDX54 DEK DELEC1 DHX16 DHX38 DKC1 DNAJB2
DPF3 DPY30 DTD1 DVL1 DVL2 DVL3 E4F1 ECD EEF1B2 EEF1D EFCAB14 EIF2S1 EIF2S2 EIF3C EIF3F EIF3H EIF3J EIF4B EIF5B ELAVL1 EPB41L3 EXOSC9 FAM133A FBRS FBRSL1
FGF1 FGF2 FHOD3 FIP1L1 FN1 FNBP4 FOS FTSJ3 FXR1 FXR2 GABRR1 GCFC2 GCH1 GGA1 GMNN GPATCH2 GPATCH2L GPN1 GRB14 GSC2 GTF2F1 GUCY1A1 H2AX HCLS1 HDAC1
HDAC2 HDAC3 HDLBP HECW2 HEXIM1 HEXIM2 HIF1A HIRIP3 HLX HMGA1 HNRNPA2B1 HNRNPC HNRNPDL HNRNPL HOXC4 HSP90AA1 HSP90AB1 HSP90B1 HSPA4 HTATSF1 ICAM1 IFRD1 IGF2R IGSF8 IL16
INF2 IRF2 ISG15 ITCH IWS1 JPH4 JUN KANK2 KDM1A KDM5C KEAP1 KIF24 KIF5C KLF1 KMT2A KMT2B KPNA4 KRI1 KSR1 LARP1 LARP7 LEO1 LHX3 LHX8 LHX9
LLGL2 LPIN3 LRRC59 LSM14A LTV1 LUC7L LUC7L2 LUZP4 MAF1 MAGEA11 MAK16 MAP1LC3A MAPK1 MAPK14 MAPT MAST3 MAZ MCM2 MCM3 MCRS1 MDC1 MDFIC MEOX1 MFAP1 MGMT
MLLT1 MLX MME MPHOSPH10 MRPL38 MRPL4 MSH6 MTDH MYC MYCN MYH9 MYO1B NAF1 NANOG NAP1L1 NAP1L4 NCAPD2 NCOR1 NFKBIB NFYA NIFK NKAP NMD3 NMT1 NOLC1
NOP53 NOP56 NOP58 NOTO NPM1 NRF1 NRP1 NTRK1 NUCLEOLIN NUP98 NXF1 OBSL1 OCLN OGT OSBP OTUB1 PACS1 PAF1 PAFAH1B1 PAX5 PAX6 PAX7 PAXIP1 PCGF3 PCGF5
PCGF6 PDAP1 PDCD4 PDIA6 PES1 PHC1 PHF19 PIAS1 PIN1 PIP4K2A PIP4K2C PLEKHA7 PLEKHO1 PML PNN POLR1A POLR2A POLR2E POP1 POU6F2 PPAN PPP1R1B PRCC PRKACB PRKDC
PRPF38A PRPF40A PSIP1 PSMA3 PSMA4 PTEN PTPN1 PTPN21 PTPN4 PURB RANGAP1 RASSF10 RBBP4 RBBP5 RBM10 RBM17 RBM33 RBM34 RBM39 RBMX REL RELA RING1 RIOK2 RNF11
RNF111 RNF113A RNF2 RNF43 RNF7 RNGTT RNPS1 RPL13 RPL5 RPL6 RPLP0 RPLP1 RPRD2 RPS18 RPS3 RPS6KB1 RRAD RRP12 RRP1B RRP9 RSF1 RSL1D1 RSRC1 RTF1 RYBP
SAFB SAP30BP SCNN1A SEPTIN2 SERBP1 SET SF3A1 SF3B1 SF3B2 SFN SFPQ SIN3A SIRT1 SIRT7 SLBP SLC39A7 SLC4A1AP SLIRP SLX4 SMARCAD1 SMARCC2 SNAI1 SNAI2 SNCA SNCAIP
SND1 SNRNP70 SPATS2L SPI1 SPIB SPTBN1 SQSTM1 SRC SREK1 SREK1IP1 SRF SRRM1 SRRM2 SRRT SRSF10 SRSF11 SRSF2 SSB SSRP1 STAC3 SUB1 SUDS3 SUGT1 SUPT16H SUPT4H1
SUPT5H SUPT6H SURF6 TAF1 TAF1D TCOF1 TEPSIN TFAP2A THAP1 THOC5 THRAP3 TLE5 TMOD3 TMPO TNP1 TOP1 TOP2A TP53 TP73 TRIM41 TSPY1 TSPYL1 TSPYL2 UBAC1 UBC
UBE2D3 UBTF USB1 USP24 USP48 UTP14A UTP18 VAMP4 VHL VSX1 VSX2 WAS WASHC4 WDR44 WDR48 WDR5 WDR55 WEE1 WWOX XK XKRY XKRYP7 XPO1 XRCC1 XRCC4
XRCC5 XRCC6 XRN2 YAF2 YBX1 YWHAB ZC3H13 ZC3H15 ZC3H8 ZCCHC17 ZFC3H1 ZHX1 ZNF440 ZNF558 ZNF670 ZNF705B ZNF707 ZRANB2 ZSCAN5A
